# spermatozoon

Organism: Rattus norvegicus
Source: TISSUES (Jensen lab), knowledge channel; confidence from 1 to 5
Aspect: BrendaTissueOBO

A motile male gamete of an animal usually with rounded or elongate head and a long posterior flagellum.

Genes annotated directly (1):
- Pebp1 (phosphatidylethanolamine binding protein 1): confidence 4, UniProtKB-RC

Identifier: BTO:0001277
Parent terms: is a germ cell; part of semen
